Set: Body Weight Changes
Species: Homo sapiens
Database: Enrichr library PhenGenI Association 2021
Set type: genes mapped to variants associated with a trait
Resource: https://www.ncbi.nlm.nih.gov/gap/phegeni

Genes (117):
ADAM28, AIMP1P2, AMER2, ANO3, AQP11, ARFGEF1, ATP10B, BACE1, C10orf90, C6orf118, CASC18, CELF6, CNTNAP5, DCC, DEFB112, DNAH9, DOCK1, DTNA, EIF4BP4, FAM181B, FBN1, FIGN, FOXN3, FRMD6, FRMD6-AS2,
GABRB2, GHR, GRIA1, GSDMC, HAPLN1, HNRNPA1P13, HSP90AA4P, HSPA8P12, IKZF2, IL22, IL26, ITK, KCNIP4, KCNS3, KLHL29, LEKR1, LINC00290, LINC00309, LIPT2, LOC101927391, LOC101927661, LOC101930053, LOC102724708, LOC102724900, LOC102800447,
MACROD2, MAGI2, MAIP1, MARK2P5, MIR3686, MIR4433B, MPPE1P1, MTHFD2P4, MTHFD2P6, MTMR7, NOL4, NPM1P5, NRXN3, ODAPH, OTOL1, PABPC3, PGAM5P1, PKHD1, PLCB1, POLD3, POLR2K, PPP1R1AP2, QKI, RAD1P2, RBL2,
RBM47, RBMXP1, RNA5SP173, RNA5SP291, RNU7-34P, RNU7-65P, RNU7-74P, RPL10AP3, RPL21P80, RPL7L1P4, RPL7P61, RPS28P7, RSPO2, SALL1, SALL4P6, SEPHS2P1, SGCZ, SLC16A7, SLC8A1, SLC8A1-AS1, SMC2, SPAG1, SPAG16, SPATS2L, SPOCK1,
ST8SIA2, STAU2, STC1, TMEM232, TMTC1, TNFSF18, TOMM22P4, TOMM22P6, TRR-TCT4-1, TTC3, UBE2E2, UNGP1, VAT1L, VCAN, VN1R70P, WDR45B, ZBED8
